PFOCR Pathway Figure Associations 2024
Organism: Homo sapiens
Source: Harmonizome
Sets of genes/proteins extracted from pathway figures in research publications using optical character recognition, updated for 2024

GSK3B, PTEN, SRF (PMC2840099__F7; Proposed model of miR-486 regulation and function in muscle cells (Pathway Figure Optical Character Recognition, ))
DHODH, GCH1, GPX4 (PMC11302868__F2; Four main defense pathways in ferroptosis (Pathway Figure Optical Character Recognition, ))
IRF3, NLRP3, PCSK9, TLR4 (PMC10884763__F5; WATME-specific immunotherapy for obesity-induced coronary heart disease (CHD) (Pathway Figure Optical Character Recognition, ))
C2, LPA, MAG (PMC2674702__F1; Metabolism of extracellular and intracellular bioactive lipids (Pathway Figure Optical Character Recognition, ))
LDHA, LOX (PMC10552298__F1; , Hypothetical VOC production pathway originated from lipid peroxidation of membrane lipids (Pathway Figure Optical Character Recognition, ))
CAT, GAPDH, GPI, PDK1 (PMC11103502__F9; Pharmacological activation of the HIF pathway improves the ischemic tolerance of brain-resident cells by reprogramming of glucose metabolism (Pathway Figure Optical Character Recognition, ))
CAT, DMD, IGF1, IRS1, MTOR, ULK1 (PMC10215861__F3; Roles of RONSs during skeletal muscle pathologies (Pathway Figure Optical Character Recognition, ))
CIT, FAS, HDC, TES (PMC10992393__F1; De novo synthesis of nervonic acid and optimization of metabolic regulation by Yarrowia lipolytica (Pathway Figure Optical Character Recognition, ))
AGAP2, ARF1, DOCK11, EGFR (PMC11125634__F3; Schematic representation for DOCK11 and its partner AGAP2 regulating ARF1 activity to facilitate HBV retrograde trafficking (Pathway Figure Optical Character Recognition, ))
HK2, LDHA, MTOR, TFAM (PMC10835878__F10; Mechanosensitive channel of large conductance enhances the mechanical stretching-induced upregulation of glycolysis and oxidative metabolism in Schwann cells (Pathway Figure Optical Character Recognition, ))
DDR1, LRP1, PDGFRB, PLG (PMC11119900__F3; PAI-1 alters TME and regulates tumor cell migration and invasion (Pathway Figure Optical Character Recognition, ))
ATF1, CDK2, GDNF, GFRA1, GRB2, RET (PMC2491722__F6; Gdnf signaling pathways within the mammalian spermatogonial stem cell niche (Pathway Figure Optical Character Recognition, ))
CD44, DROSHA, NANOG, PDCD4, XIAP (PMC2785342__F8; A proposed model for HA-CD44-mediated PKCE activation and Nanog signaling in the regulation of miRNA-21 production, oncogenesis, and chemoresistance in breast tumor cells (Pathway Figure Optical Character Recognition, ))
KEAP1, MAF, NQO1, PRX, TFAM (PMC3049335__F1; The Nrf2 pathway in PD pathogenesis (Pathway Figure Optical Character Recognition, ))
ME1, ME2, PC (PMC10383978__F3; Differential Inhibition of Anaplerotic Pyruvate Carboxylation and Glutaminolysis-Fueled Anabolism Underlies Distinct Toxicity of Selenium Agents in Human Lung Cancer (Pathway Figure Optical Character Recognition, ))
APC, CD28, CD4, CD40, TH (PMC2685877__F1; Combined Yeast-derived Beta-Glucan with Anti-tumor Monoclonal Antibody for Cancer Immunotherapy. (Pathway Figure Optical Character Recognition, ))
CD44, CTNNB1, MTOR, POSTN, TF (PMC10986082__F2; Multiple mechanisms of environmental stress regulating CSC transcription Axa0The immune cells in TME activate the STAT, Wnt, AKT and Notch pathway of CSC by mainly releasing cytokines (IL-6) and inducing contact (Pathway Figure Optical Character Recognition, ))
CTNNB1, DKK1, ITCH (PMC10450211__F2; Circular RNAs: novel actors of Wnt signaling pathway in lung cancer progression (Pathway Figure Optical Character Recognition, ))
EGF, EGFR, FOXK2, SOX9 (PMC11089157__F3; Transcriptional regulation of FOXK2 (Pathway Figure Optical Character Recognition, ))
AGA, ERCC5, EXO1, FANCC, NTHL1 (PMC10030840__F2; Genetic analyses of DNA repair pathway associated genes implicate new candidate cancer predisposing genes in ancestrally defined ovarian cancer cases (Pathway Figure Optical Character Recognition, ))
CD14, LBP, MYD88 (PMC10672452__F1; LPS-induced inflammatory response of the innate immune system and the anti-inflammatory effect of LPS-binding peptides/proteins from marine invertebrates (Pathway Figure Optical Character Recognition, ))
DBH, FOS, FRK, JUN, TH (PMC1573858__F1; AT1 receptor signal transduction pathways that result in transcriptional NA neuromodulation (a) and increased firing rate (b) in neuronal cultures (Pathway Figure Optical Character Recognition, ))
E2F1, E2F4, HDAC1, NOTCH1, SUV39H1 (PMC2882865__F2; Transcriptional regulation by E2F complexes modulates cell-cycle control, cell fate, and survival (Pathway Figure Optical Character Recognition, ))
BAX, BID, FADD, XIAP (PMC10216286__F2; TRAIL resistance (Pathway Figure Optical Character Recognition, ))
ACE2, GDNF, GFAP, IMPACT, S100B, TMPRSS2 (PMC10390051__F3; Enteric nervous system as a target and source of SARS-CoV-2 and other viral infections (Pathway Figure Optical Character Recognition, ))
CGAS, NONO, PQBP1 (PMC10960729__F2; Triggers of cGAS–STING signaling pathway (Pathway Figure Optical Character Recognition, ))
MME, PSD (PMC3249073__F1; PtdEtn synthesis pathways in Plasmodium and yeast (Pathway Figure Optical Character Recognition, ))
C2, CARD9, JUN, NOD2, TAB2, TAB3 (PMC2679989__F1; Function of Nod-like Receptors in Microbial Recognition and Host Defense (Pathway Figure Optical Character Recognition, ))
IRS1, STAT3, TLR4, TLR9, TNF, TNFAIP3 (PMC10316197__F2; Inflammation on NAFLD progression (Pathway Figure Optical Character Recognition, ))
BAX, CASP3, CASP9, CCND1, FAS (PMC10949727__F2; FOXO3a regulating apoptosis and cell cycle in breast cancer (Pathway Figure Optical Character Recognition, ))
